Ahr Signal Transduction Pathway
Homo sapiens, PathWhiz, Enrichment Map gene sets

Identifier: PW064763

Genes (3):
- HSP90AA1 (heat shock protein 90 alpha family class A member 1)
- AHR (aryl hydrocarbon receptor)
- ARNT (aryl hydrocarbon receptor nuclear translocator)
